Highly expressed in Endoderm precursor derived
Mus musculus, miEAA, Cellular miRNAome Highly expressed mature

microRNAs (7):
- mmu-miR-148a-3p
- mmu-miR-22-3p
- mmu-miR-302a-3p
- mmu-miR-302a-5p
- mmu-miR-302d-3p
- mmu-miR-375-3p
- mmu-miR-92a-3p
